Set: ventral tier of thalamus
Species: Mus musculus (genes given as human orthologs)
Database: Harmonizome dataset Allen Brain Atlas Adult Mouse Brain Tissue Gene Expression Profiles
Set type: tissue
Association: gene-tissue associations by differential expression of gene across tissues
Measurement: gene expression by in situ hybridization

High expression (243):
GIP, GHDC, IFIT2, MAP3K21, AMN, IRF2, SLCO1B3, IL9R, GRXCR1, REEP2, MEX3C, PGM5, TNNT1, OR4K2, PSTPIP1, STAG3, PRDM6, OAZ3, PPP1R27, KLHL25, OSMR, TRIP13, LHFPL2, ADGRF5, ACTL9,
CEMIP2, CTSF, EPHA2, GJB3, TPH1, CES5A, BTBD16, SHISA9, CD93, BPIFB3, GBP6, IFT57, GTF2H4, NLRP4, PHEX, SFMBT2, TLE1, LYPD6, ATM, PCDHA2, GPR3, SERPINB2, KNTC1, BCL7C, KLRB1,
PDCD1LG2, TTC19, FBXL8, RPGR, UNC13C, FZD5, ZP3, OTOP3, EPHA1, HSF2BP, TDRD5, CAVIN4, ACOT4, NUP37, SURF6, YBEY, DUSP12, SLC22A25, PPIE, EIF5A, KRT8, BTC, LAT, SAA2-SAA4, GABRA4,
MRPS28, IRF6, ZFAT, RGS16, TCF7L2, NDUFS3, HAUS6, RNF112, ACOT1, C16orf96, LARP7, CD44, SLC25A45, TPRG1, BTBD6, ZCCHC7, AGFG1, VAC14, CEL, MINDY3, SLC25A41, IL5, SLC29A1, SLC22A2, BMERB1,
CBLN4, CCDC169-SOHLH2, GPR12, ABHD12B, WFDC1, TACC3, SNX29, USP51, CTLA4, GNRH1, ACSM5, TRPA1, CLVS2, IRAG1, XYLT2, NUDT13, GGPS1, ADARB1, ZBTB6, PLCB4, GGT7, WDR38, TSPOAP1, TXK, SYT9,
CCNO, TANC1, RSRC1, SLC35E4, TNFRSF25, UGT1A1, FBXL21P, SEPTIN10, TBC1D22A, IER3, NTNG1, DDX4, PTPN3, C4orf51, CTNND1, TDO2, GJC1, AP3D1, KCNC2, PLEKHG1, RHOB, SPTLC2, GFRA4, CCK, NANS,
MB21D2, VANGL1, ZMAT4, NADK2, POU4F3, CTRC, UGT2A1, VSIG8, RAP1GAP, FGFBP3, SRA1, SLITRK3, TSPAN14, DIPK1C, WNT5B, C9orf152, ALK, BNIPL, MLYCD, RAB37, STXBP6, PPIA, PTPN11, PLIN1, BLOC1S4,
RRP9, NOXRED1, LYPD6B, CCDC136, DCAKD, PRKCD, ADARB2, SCUBE2, CCDC85A, PDP1, TAFA4, EEF1AKMT2, ADAMTS15, LCP2, NFKBIL1, PKDREJ, TELO2, B4GALT5, SCAF11, VPS18, GDPD5, SH3D19, OR52I2, THOC1, FAM110B,
RASL10A, PPP2R5D, PSMD6, NDUFS4, RPL11, PRSS58, ARHGAP29, SULT1C2, ERCC6L2, BOK, WFDC8, SHISAL1, MFAP3, STX5, TTC8, PALM2AKAP2, AMOTL1, GPC4, NSMF, ZNF804A, DPY19L2, BOD1L1, C21orf91, IL1RAP, SPAM1,
OR1J1, KLK10, RNF220, SORBS1, LHFPL6, AXIN2, REV1, NCK1, CACNA1C, TH, PKP2, CBLN2, ZNF423, PRKD2, CRY1, SLITRK6, SEPTIN5, PRMT7

Low expression (207):
TIGD3, CIMAP1C, ELF3, SLC67A2, SLC30A10, TAS2R40, CIMIP5, ARTN, PINX1, FEZF1, LIPH, RUBCNL, OR1D2, LEO1, ALPG, HYKK, KLF11, DUSP13B, CEACAM19, CDC42BPG, CRTAM, GARIN2, TAS2R7, CDKL4, KATNBL1,
ALDH16A1, PCDHB14, SLC5A11, PARD3B, PLA2G2D, TRMT9B, CYP24A1, GPR6, CIDEB, C1orf115, CCDC178, SLC35F6, PRPS2, OR10S1, RGSL1, BIRC5, BOLA1, CD22, TMEM190, WDPCP, TMEM255B, GPR62, MAGEB5, GRK4, GHRH,
ERN1, LRRC36, MRGPRX3, ACACB, KBTBD12, TEX22, GUCY2D, NPFF, SYNC, BCLAF3, CDKAL1, TAL2, MGAM, POLL, FANCD2, FHAD1, F7, CABCOCO1, PIGF, P2RX2, ATP7B, FANK1, MAPK12, SLC6A19, CALR3,
PJVK, ANXA9, ASTE1, DEFB116, HOXA6, CELA2A, PIERCE1, TMEM231, GJD4, STK40, CYP4F2, OTOR, FNDC11, DENND3, PPEF2, TAP1, VEGFD, CAPZA3, DLX4, PLA1A, RPAP1, CAMP, HSPG2, GP1BA, PDK4,
RBIS, BEND3, AKR1D1, POF1B, CRYGS, SMYD1, KRT28, LRRC72, DTL, ADRA2A, BMPR1B, PCK1, HFM1, NSUN6, HOXC13, CRYZ, LCMT2, KRT73, TLR8, SMC1B, LEP, PTGR1, LYZL4, HTR5A, ARL14,
IRGC, THUMPD2, STEAP3, PNP, HOXD8, LRRC52, LRRC18, LIN54, EPB41L1, IL6, VSIG1, GLB1L3, SLC15A5, KRT40, DYNLT2B, SPMAP2L, OR1L6, GLOD5, ITPKC, H1-3, ANGEL1, ZSCAN10, L3HYPDH, C1orf162, SERPINA5,
C2orf81, EFHC2, HSD17B14, PIK3C2A, RDM1, TEX28, GJB5, FAM124B, ZNF559-ZNF177, FOXS1, MTARC1, SRBD1, SLC25A31, MMP3, CLEC5A, GIPC2, TTK, ARMCX5, MYO1A, APOC2, TTBK1, CD19, SNX8, BET1, TMBIM4,
GFI1, RPP21, H1-2, WDR25, RPS27A, RNF139, GLTPD2, KLK14, ACER1, NUDCD2, BBS10, BTK, IGSF5, C3, ARFIP1, GCNT2, TBC1D8B, ST6GALNAC4, USP43, DPP3, ASB5, TSR3, DNAAF6, KLK5, SCP2D1,
RANBP6, OR5J2, PATL1, ADRA2C, CDKN2AIP, TNPO1, DHX38
